Organism: Homo sapiens
Source: Gene Ontology annotations
Aspect: biological process
Evidence codes: IDA direct assay; IMP mutant phenotype; ISS sequence or structural similarity

Genes annotated directly (9):
- USP9X (ubiquitin specific peptidase 9 X-linked): involved in, IMP PMID:33378666
- TRIM21 (tripartite motif containing 21): involved in, IMP PMID:26342464
- IDE (insulin degrading enzyme): involved in, IDA (has input APP; regulates identical protein binding) PMID:9830016
- AKTIP (AKT interacting protein): acts upstream of or within, IDA PMID:14749367
- GSK3B (glycogen synthase kinase 3 beta): involved in, ISS
- NVL (nuclear VCP like): involved in, IDA PMID:29107693
- RAPGEF2 (Rap guanine nucleotide exchange factor 2): involved in, ISS
- BMP4 (bone morphogenetic protein 4): acts upstream of or within, IDA PMID:23610558
- DTX3L (deltex E3 ubiquitin ligase 3L): involved in, IMP (has input HGS; has input STAM) PMID:26479788

GO term: positive regulation of protein binding
Any process that activates or increases the frequency, rate or extent of protein binding.
Identifier: GO:0032092
Synonyms: up regulation of protein binding; up-regulation of protein binding; upregulation of protein binding
Parent terms: is a regulation of protein binding; is a positive regulation of binding
